Organism: Homo sapiens
Source: ChEA3 tissue library, all tissues
Content: genes co-expressed with the factor in samples of this tissue

Co-expressed genes (300):
H2BC26, RP13-198D9.4, LRRN4CL, ZBTB35, SFXN2, ZNF532, MAP3K13, MAP3K12, TIGD5, WFIKKN1, IFT80, ACP4, LRRC24, PEX39, GGCX, SCAND2P, ZNF446, GPR179, MSLNL, GSTA4, ZNF431, SLC35E3, DNASE1L2, ZNF814, CCDC57,
COX6B2, MPV17L, OR6L2P, RNF225, ZBTB8B, TRIM41, CTB-47B8.5, POU5F2, ZNF284, C2orf81, ZNF519, C2orf92, BCO2, ZNF445, ZNF382, CEP97, PCDHA9, MED17, KRT8P29, ATAT1, MAPKAPK5, GSX1, LRCH3, ZNF525, ZNF713,
FZD3, CIMAP1A, ZNF8, LINC02210, CEACAM22P, B3GALT4, MBD5, LIMD1, LHFPL5, LENEP, COX18, PSPN, ZNF79, CCDC24, PPP5D1P, SPIRE2, MCCD1, POU3F4, ST3GAL2, TMEM120B, TCF23, SURF6, LIAS, PCDHB2, COX20,
FZR1, ZNF793, P2RX5-TAX1BP3, ZNF233, ZNF891, SPATA6L, RP1-47A17.1, MCF2L2, DPRXP1, KRABD2, ZNF442, FGF22, RP13-130D24.1, RP5-1000K24.2, ZNF250, TRIM73, STKLD1, CTB-60B18.10, RP11-619A10.1, BEST1, PCDHA4, AGO3, P2RY11, TMEM213, SCRG1,
ZBTB8A, HCAR1, TRIM7, RALGAPA1, RIC3, ZNF849P, FAM227A, PCDHGA5, ZNF587, RAD51D, TRIM52, SPATA21, ZDHHC15, MTND4P30, RBM28, FOXD4L4, RP11-646I6.3, ZNF470, AC255093.2, PDE6A, AC004980.7, SLC27A1, NUGGC, RPS6KA5, NUP42,
CTD-2521M24.13, HELB, CRMP1, STRC, MRLN, UTY, ZNF675, KCNG4, MSH4, RP11-44D5.1, PSMG4, ZNF320, MORN3, WSB1, XRCC2, GABPB2, WDR97, GTF2IP7, CEP89, ORC4, POLN, ZNF599, SPRYD4, ZNF383, TAS1R3,
NTN3, METTL2B, SLC60A2, RP11-307A17.2, CTC-281F24.3, SLC27A5, TIGD1, TUBE1, ZNF660, PRR3, ACBD7, CTD-2245F17.3, RAB26, CATSPERG, RPP14, BRICD5, DRC9, LAMC3, CREB1, VPS45, GSTT1, TRMT10B, ZNF583, RSPH3, ADGRD2,
SSBP2, RP11-730B22.1, PRDM5, ENOSF1, AL353898.1, GEMIN6, GPRASP2, ZNF554, LETM2, ZNF674, RP11-347C12.3, TMEM184A, ZSWIM2, DMPK, ZNF324, PANO1, E4F1, RP11-484L7.2, ASPA, CBFA2T2, ZNF714, GALR1, ZNF774, PDZD7, GPR26,
RECQL4, MDM4, ZNF557, ZNF7, RUFY2, SLFNL1, ZIK1, ZC2HC1A, FSCN2, INTU, AC068044.1, OR7E28P, USHBP1, ZNF283, C1orf167, ANKRD6, ATP8A2P2, L3MBTL4, CCDC30, RP11-551L14.4, KAZALD1, GPR137C, NREP, SLC60A1, HEMK1,
FGF13, CTD-2542C24.2, MACROH2A2, DNAJC18, GRAMD4P3, PCDHGA8, RP11-339B9.1, LRP2BP, RP11-270M14.1, ZNF224, TOGARAM2, RPL32P3, SBF2, WHAMMP3, ACOT11, FLRT2, MCMDC2, C12orf76, UBE2Q2P2, TCTN2, RP11-124L9.2, SMIM31, RP1L1, AJM1, PKD1L2,
CLN5, MKRN3, CRX, SLC35E2A, ZFP14, ZNF850, AP4S1, HMGCR, SPSB2, SUMO2P7, POMK, NRDE2, E2F5, PRSS53, ZNF527, BCAS4, ST8SIA1, SNTG1, THAP6, ACOXL, OR7D2, DPYSL5, SRGAP3, SLC19A4P, ZNF101,
ANKRD36BP2, RP11-50D9.4, ASB3, PCDH11X, CPLANE1, AL645728.1, C8orf74, CRYZL1, CATSPERB, NBEA, ANOS2P, AC005281.1, AL365202.1, ZNF260, NRXN3, RBBP4, RCE1, SRD5A1, SCAI, IRAK1BP1, SMYD4, RP11-1016B18.1, DZANK1, AC156455.2, RDH13

Transcription factor: ZNF594 (zinc finger protein 594)
